AGTR1
Homo sapiens, Harmonizome dataset Pathway Commons Protein-Protein Interactions

angiotensin II receptor, type 1. Angiotensin II is a potent vasopressor hormone and a primary regulator of aldosterone secretion. It is an important effector controlling blood pressure and volume in the cardiovascular system. It acts through at least two types of receptors. This gene encodes the type 1 receptor which is thought to mediate the major cardiovascular effects of angiotensin II. This gene may play a role in the generation of reperfusion arrhythmias following restoration of blood flow to ischemic or infarcted myocardium. It was previously thought that a related gene, denoted as AGTR1B, existed; however, it is now believed that there is only one type 1 receptor gene in humans. Multiple alternatively spliced transcript variants have been reported for this gene. [provided by RefSeq, Jul 2012] (NCBI Entrez Gene Database, 185)

Link: http://www.ncbi.nlm.nih.gov/gene/185
Set type: interacting protein
Association: protein-protein associations from low-throughput or high-throughput protein-protein interaction data
Measurement: association by data aggregation

Genes (31):
- AGT (angiotensinogen)
- AGTRAP (angiotensin II receptor associated protein)
- ARF6 (ARF GTPase 6)
- ARRB1 (arrestin beta 1)
- ARRB2 (arrestin beta 2)
- AVPR2 (arginine vasopressin receptor 2)
- BDKRB2 (bradykinin receptor B2)
- DNAJC14 (DnaJ heat shock protein family (Hsp40) member C14)
- EGFR (epidermal growth factor receptor)
- GNAQ (G protein subunit alpha q)
- GPRASP1 (G protein-coupled receptor associated sorting protein 1)
- GRK2 (G protein-coupled receptor kinase 2)
- GRK3 (G protein-coupled receptor kinase 3)
- GRK5 (G protein-coupled receptor kinase 5)
- GRK6 (G protein-coupled receptor kinase 6)
- HRAS (HRas proto-oncogene, GTPase)
- HTR2B (5-hydroxytryptamine receptor 2B)
- JAK2 (Janus kinase 2)
- MAP2K1 (mitogen-activated protein kinase kinase 1)
- MAPK1 (mitogen-activated protein kinase 1)
- MAPK3 (mitogen-activated protein kinase 3)
- NOS3 (nitric oxide synthase 3)
- ONECUT1 (one cut homeobox 1)
- PLCG1 (phospholipase C gamma 1)
- RAB5A (RAB5A, member RAS oncogene family)
- RACK1 (receptor for activated C kinase 1)
- RAF1 (Raf-1 proto-oncogene, serine/threonine kinase)
- SRC (SRC proto-oncogene, non-receptor tyrosine kinase)
- THOP1 (thimet oligopeptidase 1)
- TRAF3 (TNF receptor associated factor 3)
- ZBTB16 (zinc finger and BTB domain containing 16)
